Disease: cystinosis
Species: Homo sapiens
Database: Alliance of Genome Resources disease annotations
Description: A lysosomal storage disease characterized by the abnormal accumulation of cystine in the lysosomes. It follows an autosomal recessive inheritance pattern and that has material basis in mutations in the CTNS gene, located on chromosome 17.
Identifier: DOID:1064
Synonyms: CTNS; cystine diatheses; Cystine Diathesis; Cystine Disease; cystine diseases; Cystine Storage Disease
Parent terms: is a autosomal recessive disease; is a lysosomal storage disease
Evidence codes: IAGP association of genotype and phenotype; IEA electronic annotation; IMP mutant phenotype

Associated genes (3):
- CTNS (cystinosin, lysosomal cystine transporter): implicated, IAGP PMID:11565547; IAGP PMID:10068513; IAGP PMID:9792862; 4 more | implicated via orthology, IEA based on Ctns (Mmu), Ctns (Rno), ERS1 (Sce), ctns (Dre), ctns-1 (Cel)
- CDK6 (cyclin dependent kinase 6): implicated via orthology, IEA based on CAK1 (Sce)
- CDK4 (cyclin dependent kinase 4): implicated via orthology, IEA based on CAK1 (Sce)
